presumptive dorsal mesoderm
Danio rerio, FishEnrichr library Phenotype GeneRIF

Set type: genes linked to the term through PubMed papers that mention both

Genes (13):
col18a1a, dlx3b, dlx4b, gsc, lnx2b, mespab, mespbb, msc, notch1a, pdlim7, plod3, rnf2, tcf21
